# TEAD2 (TEA domain transcription factor 2)

Organism: Homo sapiens
Source: ChEA3 tissue library, lymphatic
Content: genes co-expressed with the factor in samples of this tissue

Co-expressed genes (300):
GPRC5B, A4GALT, PCDHGB7, PPIC, FBXL7, JCAD, PCDHB7, FKBP9, CGNL1, PARVA, EFNB2, SH3D19, CABLES1, NXN, S100A16, SPNS2, WWTR1, CAV2, SCNN1B, RHOJ, ERG, CDH13, ARAP3, CCDC149, LRP5,
ECSCR, TM4SF1, PALM, APP, RP11-382A20.3, CNN3, SEPTIN10, BCL6B, TMEM255B, RBMS2, NUDT4, AC009336.19, ARHGAP21, COLEC12, CYB5R3, HOXD9, SOX18, HOXD1, KIF13A, TUBB6, PALMD, LRCH2, TBX1, VAMP3, ARMCX1,
MSRB3, CTDSPL, NBL1, SMTN, LEPR, TIPE3, MYZAP, MYO1C, CIMAP1D, CD34, CPNE2, MID1, PRRG1, DOCK6, C1QTNF5, FBLIM1, NFIX, NACAD, CFL2, PDLIM1, GNG12, ACSS2, PDIA5, MAPK3, ARHGEF15,
TBX18, HOXD10, NRARP, CLEC14A, CD9, TCF7L1, LAPTM4A, EMCN, IL13RA1, KLHL4, KIF1C, CTIF, LOX, ID3, DNAJB4, PRTFDC1, LYPD6, GJA4, SEPTIN5, WFS1, NYAP1, INHBB, MXRA7, CAVIN1, SHISA4,
PROX1, BMX, SLC30A3, CDC42EP5, UACA, MFAP2, EFEMP2, TCEAL4, BCAR1, NGF, BST1, CRTAP, TGFB2, PTMS, NFE2L1, RAMP2, DEPP1, BCAM, BOD1, PLAAT3, TEK, TJP1, C1orf115, CD151, FBXO17,
CAV1, FOXC2, SYNPO, C1orf198, PARD6G, PPP2CB, RP11-322E11.6, SOX7, DIPK2B, FAM114A1, VKORC1L1, MTUS1, FAM171A1, MSANTD3, CDH5, CNTNAP3B, NDRG4, FERMT2, ALDH1A1, AFAP1, SGIP1, PCDHGA2, FLRT2, PCDHGA9, LEPROT,
PLS3, PDGFC, MYCT1, DLC1, TCF15, PRXL2A, CNRIP1, TSPAN18, LHFPL6, DUSP3, PAIP1, RUNX1T1, ZNF521, GNG11, DLL4, PCYOX1, ZNF423, SGCE, CTNND1, GPR161, EPAS1, BACE2, RBFOX2, BMP6, ADGRA2,
GLRB, LDB2, SNX7, HES1, ARHGEF17, CDK2AP1, NID1, TSPAN9, EHD2, ALPK3, NHSL1, CAMSAP2, MANSC1, CARD10, B4GAT1, ANXA2, DAG1, EPB41L2, HOXD3, CTNNA1, RAPGEF4, KCTD12, AC013461.1, IQCJ-SCHIP1, TMEM109,
PTK2, KANK1, NCKAP1, SIRPA, ARHGEF37, RASSF10, NRN1, TFF3, ME3, CTTN, RAC1, CALU, BCL2L2, LRP6, SCARA3, IQCK, BMERB1, FGD5, ARPIN, HOXD8, THSD1, SH3BGRL2, VN1R110P, PTTG1IP, SAMD4A,
RAB13, SULF2, VPS37D, FABP5, PGRMC2, SHB, ARPC1A, RNF148, VAT1, LIMS1, GSTA4, REEP1, GNA11, CORO1C, RHOBTB1, RAB5C, C2CD4C, SCHIP1, ITSN1, OLFML3, MET, LAMA4, ART4, SGCB, PROCR,
C3orf36, CETN2, TJP2, TULP3, FLNC, GJC2, JUP, PCDHB6, DDAH2, PLD2, PTPN14, SBDS, BMP4, TMEM88, THSD4, C17orf58, TRIM16, AADACP1, PGM5, JAG1, TAL1, NOVA2, CRIM1, CAVIN2, TUSC1,
MPDZ, CRTAC1, PEA15, PCGF2, S100A13, SLC25A23, LAMB2, CHMP3, SLC12A4, AC005251.3, ALDH1A2, C8orf48, EFEMP1, PLSCR4, GJA1, SNX12, RND3, NUAK1, NINL, NRG3, TSPAN12, ANXA5, BOK, NGRN, SHE
